Organism: Homo sapiens
Source: miEAA, NPInter mature

microRNAs (55):
hsa-miR-103a-2-5p, hsa-miR-107, hsa-miR-1183, hsa-miR-1193, hsa-miR-1265, hsa-miR-128-3p, hsa-miR-130a-3p, hsa-miR-141-3p, hsa-miR-146a-3p, hsa-miR-148b-3p, hsa-miR-15a-3p, hsa-miR-15b-3p, hsa-miR-16-1-3p, hsa-miR-195-3p, hsa-miR-20b-3p, hsa-miR-2115-3p, hsa-miR-214-3p, hsa-miR-221-3p, hsa-miR-223-3p, hsa-miR-224-3p, hsa-miR-23a-3p, hsa-miR-23b-3p, hsa-miR-25-3p, hsa-miR-28-3p, hsa-miR-29b-2-5p,
hsa-miR-3120-3p, hsa-miR-3148, hsa-miR-3169, hsa-miR-3171, hsa-miR-320e, hsa-miR-33a-3p, hsa-miR-361-3p, hsa-miR-374a-3p, hsa-miR-424-3p, hsa-miR-4310, hsa-miR-4314, hsa-miR-4316, hsa-miR-4325, hsa-miR-497-3p, hsa-miR-522-3p, hsa-miR-548a-3p, hsa-miR-548e-3p, hsa-miR-548f-3p, hsa-miR-548g-3p, hsa-miR-548x-3p, hsa-miR-549a-3p, hsa-miR-586, hsa-miR-587, hsa-miR-589-3p, hsa-miR-639,
hsa-miR-660-5p, hsa-miR-708-3p, hsa-miR-761, hsa-miR-875-3p, hsa-miR-943

microRNA set: ITGA1
